Compound: DEXIBUPROFEN
Species: Homo sapiens
Database: DGIdb

Targets (4):
- COX8A (cytochrome c oxidase subunit 8A): TTD
- PTGS1 (prostaglandin-endoperoxide synthase 1): inhibitor; ChEMBL
- TARDBP (TAR DNA binding protein): DTC
- PTGS2 (prostaglandin-endoperoxide synthase 2): inhibitor; ChEMBL, DTC
